medium-chain acyl-CoA hydrolase activity (GO:0052815)
Homo sapiens, miEAA, GO Annotations indirect mature

microRNAs (10):
hsa-miR-186-5p hsa-miR-5590-3p hsa-miR-142-5p hsa-miR-335-5p hsa-miR-4311 hsa-miR-492 hsa-miR-32-3p hsa-miR-3133 hsa-miR-340-5p hsa-miR-16-5p
